CSNK2A1 (casein kinase 2 alpha 1)
Homo sapiens, KEA3, PIPs library

Content: binding partners predicted by PIPs

Interacting proteins (185):
ACVR1B, AGTPBP1, ALYREF, ANAPC5, APEX1, AR, ARID4A, ARPC1B, ASRGL1, ATRX, BARD1, BAZ2A, BCOR, BOP1, BRCA1, BRD2, BRD3, BRD4, BUB3, CALM2, CAMK1D, CAMKK1, CDC25A, CDK4, CDK6,
CENPA, CFDP1, CHEK1, COPB2, CREBBP, CRKL, CSNK2A2, CSNK2B, DAXX, DDX17, DDX18, DDX20, DDX5, DLG1, DNMT1, EEF1G, EFNA1, EFNB1, EFNB2, EIF2B5, EIF2S1, EIF2S2, EIF3B, EIF3G, EIF4G1,
EIF4G2, EIF4G3, EIF5, EIF6, ESF1, ETF1, EZH2, FGR, FKBP4, FOS, FOSL2, GEMIN5, GGA3, GPI, H2AC20, H2AC25, H2AX, H2BC21, H3-3A, H3-4, H3C1, H4C1, HCK, HDAC1, HDAC2,
HDAC3, HDLBP, HGS, INSR, IQGAP1, IRF7, ITPKA, JUN, JUNB, KAT2A, KAT5, KDM1A, KDM5C, KPNA2, LIG4, MAP3K8, MAPK3, MAPRE1, MBD3, MCM3, MIER1, MSL3, MTA1, MYF5, NCK1,
NEK9, NFKBIA, NOC3L, NOP2, NOP56, NUDT21, P4HB, PAF1, PARP1, PCF11, PCNA, PDCD11, PDIA3, PES1, POLE, PPAN, PPCDC, PPID, PPP1CB, PPP1R8, PRKCG, PRP4K, PSMA2, PSMA3, PSMA4,
PSMA5, PSMA6, PSMA7, PSMB7, PTMA, PUM3, PWP1, RAF1, RAN, RANBP3, RAP1A, RARS1, RB1, RBBP4, RBBP7, RBL1, RBL2, RBM28, RELA, RNPS1, RPS10, RPS6KB1, SALL1, SATB1, SCRIB,
SEC31A, SGTA, SIN3A, SLC2A1, SMAD2, SMAD3, SMARCA5, SNW1, SOS1, SP1, SP3, SPEN, SRF, SSRP1, ST14, STAT1, STAT2, STAT3, STAT6, SUPT16H, SUPT4H1, SUPT6H, TCF3, TGFBR1, TGIF2,
TIAL1, TOP2A, TOP2B, TUBA4A, UTP18, WIPF1, YY1, ZBTB16, ZBTB21, ZEB1
